Set: diacylglycerol kinase activity
Species: Homo sapiens
Database: Harmonizome dataset GO Molecular Function Annotations 2015
Description: Catalysis of the reaction: NTP + 1,2-diacylglycerol = NDP + 1,2-diacylglycerol-3-phosphate. (Gene Ontology, GO_0004143)
Link: http://amigo.geneontology.org/amigo/term/GO:0004143
Set type: molecular function

Genes (15):
SPHK2, DGKB, DGKI, AGK, CERKL, DGKQ, DGKK, DGKE, DGKZ, CERK, DGKG, DGKA, DGKH, DGKD, SPHK1
